lysosomal protein catabolic process
Mus musculus, Gene Ontology annotations

Any cellular protein catabolic process that takes place in a lysosome.

Identifier: GO:1905146
Synonyms: cellular protein breakdown in lysosome; cellular protein catabolic process in lysosome; cellular protein catabolism in lysosome; cellular protein degradation in lysosome; lysosomal protein catabolism; lysosomal protein degradation
Parent terms: is a protein catabolic process in the vacuole
Aspect: biological process
Evidence codes: IBA biological aspect of ancestor; IDA direct assay; IEA electronic annotation; IMP mutant phenotype; ISO sequence orthology; ISS sequence or structural similarity

Genes annotated directly (15):
- Smurf2 (SMAD specific E3 ubiquitin protein ligase 2): involved in, IDA PMID:24925320; IEA
- Psap (prosaposin): acts upstream of or within, IMP PMID:12813057
- Grn (granulin): acts upstream of or within, IMP (occurs in neuron) PMID:28728022
- Dpp7 (dipeptidylpeptidase 7): acts upstream of or within, IMP PMID:28728022
- Mfsd8 (major facilitator superfamily domain containing 8): acts upstream of or within, IMP PMID:27654426
- Gba1 (glucosylceramidase beta 1): involved in, IEA; ISO
- Smurf1 (SMAD specific E3 ubiquitin protein ligase 1): involved in, IDA PMID:24925320; IEA
- Slc17a9 (solute carrier family 17, member 9): acts upstream of or within, IMP PMID:24962569
- Ap5z1 (adaptor-related protein complex 5, zeta 1 subunit): acts upstream of or within, IMP PMID:30930081
- Tpp1 (tripeptidyl peptidase I): acts upstream of or within, IMP PMID:28728022 | involved in, IBA
- Ctsh (cathepsin H): involved in, IEA; ISO
- Cst7 (cystatin F (leukocystatin)): involved in, IEA; ISO
- Plbd1 (phospholipase B domain containing 1): involved in, ISS; ISO
- Tmem106b (transmembrane protein 106B): acts upstream of or within, IMP (occurs in neuron) PMID:28728022
- Cln3 (CLN3 lysosomal/endosomal transmembrane protein, battenin): involved in, IMP PMID:10527801; IMP PMID:17855597

Genes annotated directly: involved in, ISS; IEA; ISO (5):
Vps13a Vma22 Lamp2 Vma12 Sorl1
